# Mitochondrial Encephalomyopathy

Organism: Homo sapiens
Source: Enrichr library GeDiPNet 2023
Set type: genes associated with a disease
Resource: http://gedipnet.bicnirrh.res.in/

Genes (16):
MT-TW, MT-TL2, MTFMT, NDUFS2, MT-TR, MT-CYB, NDUFV2, FARS2, MFF, TMEM70, FBXL4, FOXRED1, MT-TL1, DNM1L, MTRFR, SCO2
